Disease: spermatogenic failure 9
Species: Homo sapiens
Database: Alliance of Genome Resources disease annotations
Description: A male infertility characterized by round-headed spermatozoa lacking an acrosome and that has material basis in autosomal recessive inheritance in a mutation in the DPY19L2 gene on chromosome 12q14.
Identifier: DOID:0111156
Synonyms: complete globozoospermia; SPGF9; total globozoospermia
Parent terms: is a autosomal recessive disease; is a male infertility due to globozoospermia
Evidence codes: IAGP association of genotype and phenotype

Associated genes (1):
- DPY19L2 (dpy-19 like 2): implicated, IAGP
